Organism: Homo sapiens
Source: miEAA, GO Annotations indirect mature

microRNAs (36):
- hsa-let-7b-5p
- hsa-let-7c-5p
- hsa-miR-1236-3p
- hsa-miR-135a-5p
- hsa-miR-135b-5p
- hsa-miR-15b-5p
- hsa-miR-182-5p
- hsa-miR-192-5p
- hsa-miR-21-5p
- hsa-miR-214-3p
- hsa-miR-215-5p
- hsa-miR-223-3p
- hsa-miR-23a-3p
- hsa-miR-26b-5p
- hsa-miR-3183
- hsa-miR-33a-3p
- hsa-miR-4668-5p
- hsa-miR-4723-3p
- hsa-miR-499a-3p
- hsa-miR-5193
- hsa-miR-548ae-3p
- hsa-miR-548ah-3p
- hsa-miR-548aj-3p
- hsa-miR-548am-3p
- hsa-miR-548aq-3p
- hsa-miR-548j-3p
- hsa-miR-548x-3p
- hsa-miR-6515-3p
- hsa-miR-676-5p
- hsa-miR-6769b-3p
- hsa-miR-7-1-3p
- hsa-miR-7-2-3p
- hsa-miR-7111-3p
- hsa-miR-7844-5p
- hsa-miR-92a-3p
- hsa-miR-96-5p

microRNA set: nephron tubule epithelial cell differentiation (GO:0072160)
